hypopigmentation of hair
Homo sapiens, Harmonizome dataset HPO Gene-Disease Associations

Link: http://compbio.charite.de/hpoweb/showterm?id=HP:0005599
Set type: phenotype
Association: gene-phenotype associations by mapping disease genes to disease phenotypes
Measurement: association by data aggregation

Genes (60):
AP3B1, ATM, ATP7A, BLOC1S3, CACNA1F, CDKL5, CTC1, CTNS, DHCR7, DKC1, DTNBP1, EDN3, EDNRB, EPG5, ESCO2, HPS1, HPS4, HPS5, HPS6, KIT, KRT71, KRT74, LAMTOR2, LIPH, LPAR6,
LYST, MC1R, MECP2, MITF, MLPH, MYO5A, NDN, NHP2, NOP10, OCA2, PAH, PAX3, PDE4D, PEPD, RAB27A, RMRP, RTEL1, SLC17A5, SLC45A2, SNAI2, SNRPN, SOX10, TERC, TERT, TFAP2A,
TINF2, TMCO1, TP63, TYR, UBE3A, UBR1, UROC1, USB1, WRAP53, WRN
